Compound: GNF-PF-2272
Species: Homo sapiens
Database: DGIdb

Targets (24):
- APAF1 (apoptotic peptidase activating factor 1): DTC
- ATAD5 (ATPase family AAA domain containing 5): DTC
- ATG4B (autophagy related 4B cysteine peptidase): DTC
- ATXN2 (ataxin 2): DTC
- BLM (BLM RecQ like helicase): DTC
- EYA2 (EYA transcriptional coactivator and phosphatase 2): DTC
- GALK1 (galactokinase 1): DTC
- GAPDH (glyceraldehyde-3-phosphate dehydrogenase): DTC
- GMNN (geminin DNA replication inhibitor): DTC
- IDH1 (isocitrate dehydrogenase (NADP(+)) 1): DTC
- KDM4A (lysine demethylase 4A): DTC
- KDM4C (lysine demethylase 4C): DTC
- L3MBTL1 (L3MBTL histone methyl-lysine binding protein 1): DTC
- MPI (mannose phosphate isomerase): DTC
- NFE2L2 (NFE2 like bZIP transcription factor 2): DTC
- POLH (DNA polymerase eta): DTC
- POLI (DNA polymerase iota): DTC
- PTPN22 (protein tyrosine phosphatase non-receptor type 22): DTC
- PTPN7 (protein tyrosine phosphatase non-receptor type 7): DTC
- RAPGEF3 (Rap guanine nucleotide exchange factor 3): DTC
- S1PR2 (sphingosine-1-phosphate receptor 2): DTC
- SMAD3 (SMAD family member 3): DTC
- TP53 (tumor protein p53): DTC
- USP1 (ubiquitin specific peptidase 1): DTC
